Organism: Xenopus tropicalis
Source: Gene Ontology annotations
Aspect: molecular function
Evidence codes: IEA electronic annotation

Genes annotated directly (2):
- gart: enables, IEA
- LOC116408583 (trifunctional purine biosynthetic protein adenosine-3-like): enables, IEA

GO term: phosphoribosylglycinamide formyltransferase activity
Catalysis of the reaction: 10-formyltetrahydrofolate + N1-(5-phospho-D-ribosyl)glycinamide = tetrahydrofolate + N2-formyl-N1-(5-phospho-D-ribosyl)glycinamide.
Identifier: GO:0004644
Parent terms: is a hydroxymethyl-, formyl- and related transferase activity
